Compound: lipoamide
Species: Homo sapiens
Database: DSigDB
Evidence: PubChem bioassay activity

Targets (1):
- ESR1 (estrogen receptor 1): Potency 0.0266 uM; Potency 0.2391 uM; Ratio Potency (uM) 0.42485 uM
